# cellular metabolic process (part 3 of 3)

Organism: Homo sapiens
Source: Harmonizome dataset GO Biological Process Annotations 2015
Set type: biological process

The chemical reactions and pathways by which individual cells transform chemical substances. (Gene Ontology, GO_0044237)

Genes, continued:
RBM4B, RBM5, RBM6, RBM8A, RBMS1, RBMS2, RBMX, RBMY1A1, RBMY1B, RBMY1D, RBMY1E, RBP1, RBP2, RBP3, RBP4, RBPJ, RBPJL, RBPMS, RBX1, RC3H1, RC3H2, RCBTB1, RCHY1, RCL1, RCOR1,
RCOR2, RCOR3, RDH10, RDH11, RDH12, RDH5, RDH8, RDM1, REC114, REC8, RECQL, RECQL4, RECQL5, REL, RELA, RELB, RELN, REN, RENBP, REP15, REPIN1, RERE, REST, RET, RETSAT,
REV1, REV3L, REXO1, REXO2, REXO4, RFC1, RFC2, RFC3, RFC4, RFC5, RFFL, RFK, RFT1, RFWD3, RFX1, RFX2, RFX3, RFX4, RFX5, RFX6, RFX8, RFXANK, RGL1, RGN, RGR,
RGS12, RGS19, RHBDD1, RHBDD3, RHNO1, RHO, RHOXF1, RIC3, RICTOR, RIDA, RIMKLA, RIMKLB, RING1, RIOK1, RIOK2, RIOK3, RIOX1, RIOX2, RIPK1, RIPK2, RIPK3, RIPPLY1, RIPPLY3, RLBP1, RLF,
RLIM, RMI1, RMI2, RMND1, RNASE1, RNASE11, RNASE2, RNASE3, RNASE4, RNASE6, RNASE7, RNASE8, RNASEH1, RNASEH2A, RNASEH2B, RNASEH2C, RNASEK, RNASEL, RNASET2, RNF10, RNF103, RNF11, RNF111, RNF114, RNF115,
RNF121, RNF123, RNF125, RNF126, RNF128, RNF13, RNF130, RNF133, RNF135, RNF138, RNF139, RNF14, RNF141, RNF144A, RNF144B, RNF146, RNF149, RNF151, RNF152, RNF167, RNF168, RNF169, RNF170, RNF175, RNF180,
RNF181, RNF182, RNF185, RNF187, RNF19A, RNF19B, RNF2, RNF20, RNF208, RNF212, RNF213, RNF216, RNF217, RNF220, RNF25, RNF31, RNF34, RNF38, RNF4, RNF40, RNF41, RNF43, RNF5, RNF6, RNF7,
RNF8, RNGTT, RNH1, RNLS, RNMT, RNPC3, RNPEP, RNPEPL1, RNPS1, RO60, ROCK1, ROCK2, ROR1, ROR2, RORA, RORC, ROS1, RP2, RP9, RPA1, RPA2, RPA3, RPA4, RPAIN, RPAP1,
RPAP2, RPE, RPE65, RPEL1, RPF1, RPF2, RPIA, RPL10, RPL10A, RPL10L, RPL11, RPL12, RPL13, RPL13A, RPL14, RPL15, RPL18, RPL18A, RPL19, RPL21, RPL22, RPL22L1, RPL23, RPL23A, RPL24,
RPL26, RPL26L1, RPL27, RPL27A, RPL28, RPL29, RPL3, RPL30, RPL31, RPL32, RPL34, RPL35, RPL35A, RPL36, RPL36A, RPL36AL, RPL37, RPL37A, RPL38, RPL39, RPL39L, RPL3L, RPL4, RPL41, RPL5,
RPL6, RPL7, RPL7A, RPL8, RPL9, RPLP0, RPLP1, RPLP2, RPN1, RPN2, RPP21, RPP25, RPP30, RPP38, RPP40, RPRD1A, RPRD1B, RPS10, RPS11, RPS12, RPS13, RPS14, RPS15, RPS15A, RPS16,
RPS17, RPS18, RPS19, RPS2, RPS20, RPS21, RPS23, RPS24, RPS25, RPS27, RPS27A, RPS27L, RPS28, RPS29, RPS3, RPS3A, RPS4X, RPS4Y1, RPS4Y2, RPS5, RPS6, RPS6KA1, RPS6KA2, RPS6KA3, RPS6KA4,
RPS6KA5, RPS6KA6, RPS6KB1, RPS6KB2, RPS6KC1, RPS6KL1, RPS7, RPS8, RPS9, RPSA, RPUSD1, RPUSD2, RPUSD3, RPUSD4, RRAGC, RRBP1, RREB1, RRH, RRM1, RRM2, RRM2B, RRN3, RRP1, RRP1B, RRP36,
RRP7A, RRP8, RRP9, RSAD1, RSF1, RSRC1, RTCA, RTCB, RTEL1, RTF1, RTRAF, RUBCN, RUNX1, RUNX1T1, RUNX2, RUNX3, RUSC1, RUVBL1, RUVBL2, RXRA, RXRB, RXRG, RXYLT1, RYBP, RYK,
S100A12, S100A8, S100A9, SACM1L, SACS, SAE1, SAFB, SAFB2, SALL1, SALL2, SALL3, SALL4, SAMD4B, SAMD8, SAMHD1, SAMM50, SAMTOR, SAP130, SAP18, SAP25, SAP30, SAP30BP, SAP30L, SAR1B, SARNP,
SARS1, SARS2, SART1, SART3, SASH1, SAT1, SAT2, SATB1, SATB2, SBDS, SBF1, SBF2, SBK1, SBK2, SBK3, SBNO2, SC5D, SCAF1, SCAF11, SCAF8, SCAI, SCAND1, SCAND3, SCARB1, SCD,
SCD5, SCG2, SCG5, SCLY, SCMH1, SCML1, SCML2, SCML4, SCO1, SCO2, SCP2, SCPEP1, SCRT1, SCRT2, SCX, SCYL1, SCYL2, SCYL3, SDC1, SDC2, SDC3, SDC4, SDF2, SDF2L1, SDHA,
SDHAF2, SDHB, SDHC, SDHD, SDR16C5, SDS, SDSL, SEC11A, SEC11C, SEC13, SEC14L2, SEC23A, SEC24A, SEC24B, SEC24C, SEC24D, SEC31A, SEC61B, SEC61G, SECISBP2, SEH1L, SEL1L, SELENOF, SELENOI, SELENOP,
SELENOS, SELENOT, SEM1, SENP1, SENP2, SENP5, SENP6, SENP8, SEPHS1, SEPHS2, SEPSECS, SERAC1, SERINC1, SERINC2, SERINC3, SERINC4, SERINC5, SERP1, SERPINE1, SERTAD1, SERTAD2, SERTAD3, SESN2, SET, SETD1A,
SETD1B, SETD2, SETD3, SETD6, SETD7, SETDB1, SETDB2, SETMAR, SETSIP, SETX, SF1, SF3A1, SF3A2, SF3A3, SF3B1, SF3B2, SF3B3, SF3B4, SF3B5, SF3B6, SFMBT1, SFPQ, SFR1, SFSWAP, SFTPB,
SFTPD, SGF29, SGK1, SGK2, SGMS1, SGMS2, SGPL1, SGPP1, SGPP2, SGSH, SH2D3A, SH2D3C, SH3PXD2A, SH3PXD2B, SH3RF1, SH3RF2, SH3YL1, SHANK3, SHARPIN, SHC1, SHH, SHMT1, SHMT2, SHOX, SHPK,
SHPRH, SIAH1, SIAH2, SIAH3, SIK2, SIK3, SIL1, SIM1, SIM2, SIN3A, SIN3B, SIRT1, SIRT2, SIRT3, SIRT4, SIRT5, SIRT6, SIRT7, SIX1, SIX3, SIX4, SIX5, SKI, SKIC8, SKIL,
SKOR1, SKOR2, SKP1, SKP2, SLBP, SLC10A1, SLC10A2, SLC11A2, SLC16A1, SLC16A3, SLC16A8, SLC16A9, SLC17A1, SLC17A2, SLC17A3, SLC17A4, SLC17A5, SLC19A1, SLC19A2, SLC19A3, SLC1A3, SLC20A1, SLC22A11, SLC22A12, SLC22A2,
SLC22A4, SLC23A1, SLC23A2, SLC25A1, SLC25A10, SLC25A13, SLC25A14, SLC25A15, SLC25A16, SLC25A17, SLC25A2, SLC25A20, SLC25A21, SLC25A25, SLC25A27, SLC25A3, SLC25A32, SLC25A33, SLC25A38, SLC25A39, SLC25A4, SLC25A5, SLC25A6, SLC26A1, SLC26A2,
SLC27A1, SLC27A2, SLC27A3, SLC27A4, SLC27A5, SLC27A6, SLC28A1, SLC28A2, SLC29A1, SLC29A2, SLC2A1, SLC2A2, SLC2A3, SLC2A4RG, SLC2A9, SLC30A5, SLC30A6, SLC30A7, SLC30A8, SLC30A9, SLC34A1, SLC35A1, SLC35A3, SLC35B2, SLC35B3,
SLC35C1, SLC35D1, SLC35D2, SLC35H1, SLC3A1, SLC44A1, SLC44A2, SLC44A3, SLC44A4, SLC44A5, SLC45A2, SLC46A1, SLC50A1, SLC52A3, SLC5A5, SLC5A6, SLC5A7, SLC6A14, SLC6A3, SLC6A6, SLC6A8, SLC7A2, SLC7A4, SLC7A5, SLC7A6,
SLC7A7, SLC7A8, SLCO1A2, SLCO1B1, SLCO1B3, SLIRP, SLK, SLTM, SLU7, SLX4, SMAD1, SMAD2, SMAD3, SMAD4, SMAD5, SMAD6, SMAD7, SMAD9, SMARCA1, SMARCA2, SMARCA4, SMARCA5, SMARCAD1, SMARCAL1, SMARCB1,
SMARCC1, SMARCC2, SMARCD2, SMARCD3, SMC1A, SMC2, SMC3, SMC4, SMC5, SMC6, SMG1, SMG5, SMG6, SMG7, SMG8, SMG9, SMNDC1, SMOX, SMPD1, SMPD2, SMPD3, SMPD4, SMPDL3A, SMPDL3B, SMS,
SMUG1, SMURF1, SMURF2, SMYD1, SMYD2, SMYD3, SNAI2, SNAI3, SNAP25, SNAPC1, SNAPC2, SNAPC3, SNAPC4, SNAPC5, SNCA, SNCAIP, SNCB, SND1, SNF8, SNIP1, SNRK, SNRNP200, SNRNP25, SNRNP27, SNRNP35,
SNRNP40, SNRNP48, SNRNP70, SNRPA, SNRPA1, SNRPB, SNRPB2, SNRPC, SNRPD1, SNRPD2, SNRPD3, SNRPE, SNRPF, SNRPG, SNRPN, SNU13, SNUPN, SNW1, SNX1, SNX25, SNX3, SOAT1, SOAT2, SOCS1, SOCS2,
SOCS3, SOCS4, SOCS5, SOCS6, SOCS7, SOD1, SOD2, SOD3, SOHLH1, SON, SORD, SOX1, SOX10, SOX11, SOX12, SOX13, SOX14, SOX15, SOX17, SOX18, SOX2, SOX21, SOX3, SOX30, SOX4,
SOX5, SOX6, SOX7, SOX8, SOX9, SP1, SP100, SP110, SP2, SP3, SP4, SP5, SP6, SP7, SP8, SP9, SPACA3, SPATA18, SPATA22, SPATA24, SPCS1, SPCS2, SPCS3, SPDEF, SPEG,
SPEN, SPHAR, SPHK1, SPHK2, SPI1, SPIB, SPIC, SPIDR, SPIN1, SPNS2, SPO11, SPOCD1, SPOCK2, SPOCK3, SPON1, SPOP, SPOPL, SPR, SPRR1A, SPRR1B, SPRR3, SPRR4, SPRTN, SPSB1, SPSB2,
SPSB3, SPSB4, SPTA1, SPTB, SPTBN1, SPTLC1, SPTLC2, SPTLC3, SPTSSA, SPTSSB, SPZ1, SQLE, SQOR, SQSTM1, SRA1, SRBD1, SRC, SRCAP, SRD5A1, SRD5A2, SRD5A3, SREBF1, SREBF2, SREK1, SREK1IP1,
SRF, SRFBP1, SRM, SRMS, SRP14, SRP19, SRP54, SRP68, SRP72, SRP9, SRPK1, SRPK2, SRPK3, SRPRA, SRPRB, SRPX, SRR, SRRM1, SRRM2, SRRM4, SRRT, SRSF1, SRSF10, SRSF11, SRSF2,
SRSF3, SRSF4, SRSF5, SRSF6, SRSF7, SRSF8, SRSF9, SRY, SS18, SS18L1, SSB, SSBP1, SSBP3, SSH1, SSH2, SSH3, SSR1, SSR2, SSR3, SSR4, SSRP1, SSTR4, SSU72, SSX1, SSX3,
SSX5, SSX7, ST13, ST18, ST3GAL1, ST3GAL2, ST3GAL3, ST3GAL4, ST3GAL5, ST3GAL6, ST6GAL1, ST6GAL2, ST6GALNAC1, ST6GALNAC2, ST6GALNAC3, ST6GALNAC4, ST6GALNAC5, ST6GALNAC6, ST8SIA1, ST8SIA2, ST8SIA3, ST8SIA4, ST8SIA5, ST8SIA6, STAMBP,
STAR, STARD3, STARD5, STAT1, STAT2, STAT3, STAT4, STAT5A, STAT5B, STAT6, STK10, STK11, STK16, STK17A, STK17B, STK24, STK25, STK26, STK3, STK31, STK32A, STK32B, STK32C, STK33, STK35,
STK36, STK38, STK38L, STK39, STK4, STK40, STKLD1, STN1, STOML2, STRA13, STRA6, STRA8, STRADA, STRADB, STS, STT3A, STT3B, STUB1, STX1A, STXBP1, STYK1, STYX, STYXL1, STYXL2, SUB1,
SUCLA2, SUCLG1, SUCLG2, SUDS3, SUGP1, SUGP2, SULF1, SULF2, SULT1A1, SULT1A2, SULT1B1, SULT1C2, SULT1C3, SULT1C4, SULT1E1, SULT2A1, SULT2B1, SULT4A1, SUMF1, SUMF2, SUMO1, SUMO2, SUMO3, SUMO4, SUOX,
SUPT16H, SUPT20H, SUPT3H, SUPT4H1, SUPT5H, SUPT6H, SUPT7L, SUPV3L1, SURF1, SUV39H1, SUV39H2, SUZ12, SWAP70, SWI5, SWSAP1, SYCE3, SYCP1, SYF2, SYK, SYMPK, SYNCRIP, SYNJ1, SYNJ2, SYT5, SYVN1,
TAAR1, TAB1, TAB2, TAB3, TADA1, TADA2A, TADA2B, TADA3, TAF1, TAF10, TAF11, TAF12, TAF13, TAF1A, TAF1B, TAF1C, TAF1D, TAF1L, TAF2, TAF3, TAF4, TAF4B, TAF5, TAF5L, TAF6,
TAF6L, TAF7, TAF8, TAF9, TAF9B, TAFAZZIN, TAL1, TAL2, TALDO1, TAMM41, TAOK1, TAOK2, TAOK3, TAPBP, TARBP1, TARBP2, TARDBP, TARS1, TARS2, TARS3, TAT, TATDN1, TATDN2, TATDN3, TBC1D17,
TBC1D25, TBC1D5, TBCA, TBCB, TBCC, TBCD, TBCE, TBCK, TBK1, TBL1X, TBL1XR1, TBL1Y, TBL3, TBP, TBPL1, TBPL2, TBR1, TBX1, TBX10, TBX15, TBX18, TBX19, TBX2, TBX20, TBX21,
TBX22, TBX3, TBX4, TBX5, TBX6, TBXAS1, TBXT, TCEA1, TCEA2, TCEA3, TCEAL1, TCEAL2, TCEAL3, TCEAL4, TCEAL5, TCEAL7, TCEAL8, TCEANC, TCEANC2, TCERG1, TCF12, TCF15, TCF19, TCF20, TCF21,
TCF24, TCF25, TCF3, TCF4, TCF7, TCF7L1, TCF7L2, TCFL5, TCIRG1, TCN1, TCN2, TCOF1, TCP1, TCP10L, TDG, TDO2, TDP1, TDP2, TDRD1, TDRD12, TDRD5, TDRD6, TDRD9, TDRKH, TEAD1,
TEAD2, TEAD3, TEAD4, TEC, TECPR1, TECPR2, TECR, TEF, TEFM, TEK, TENM1, TENT2, TENT4A, TENT4B, TEP1, TERF1, TERF2, TERF2IP, TERT, TESK1, TESK2, TET1, TET2, TET3, TEX11,
TEX12, TEX14, TEX2, TFAM, TFAP2A, TFAP2B, TFAP2C, TFAP2D, TFAP2E, TFAP4, TFB1M, TFB2M, TFCP2, TFCP2L1, TFDP1, TFDP2, TFDP3, TFE3, TFEB, TFEC, TFIP11, TFPT, TG, TGDS, TGFB1,
TGFB1I1, TGFB2, TGFBR1, TGFBR2, TGFBR3, TGIF1, TGIF2LX, TGIF2LY, TGM1, TGM2, TGM3, TGM4, TGM5, TGM6, TGM7, TGS1, TH, THAP1, THAP11, THAP7, THAP9, THBS1, THEM4, THEM5, THG1L,
THNSL1, THNSL2, THOC1, THOC2, THOC3, THOC5, THOC6, THOC7, THOP1, THRA, THRAP3, THRB, THRSP, THTPA, TIAM2, TICRR, TIE1, TIGAR, TIMELESS, TIMM10, TIMM10B, TIMM13, TIMM17A, TIMM17B, TIMM21,
TIMM22, TIMM23, TIMM44, TIMM50, TIMM8A, TIMM8B, TIMM9, TINF2, TIPARP, TIPIN, TJP2, TK1, TK2, TKFC, TKT, TKTL1, TLCD3B, TLE1, TLE2, TLE3, TLE4, TLE5, TLK1, TLK2, TLN1,
TLR2, TLR3, TLR4, TLR7, TLR9, TLX2, TM9SF1, TMEM115, TMEM129, TMEM14C, TMEM165, TMEM18, TMEM208, TMEM59, TMEM67, TMEM74, TMEM86B, TMF1, TMLHE, TMX1, TMX3, TMX4, TNF, TNFAIP1, TNFAIP3,
TNFRSF19, TNFRSF1A, TNFRSF21, TNFSF11, TNIK, TNIP1, TNIP2, TNK1, TNK2, TNKS, TNKS2, TNP1, TNS2, TNXB, TOLLIP, TOM1L1, TOMM20, TOMM22, TOMM40, TOMM5, TOMM6, TOMM7, TOMM70, TONSL, TOP1,
TOP1MT, TOP2A, TOP2B, TOP3A, TOP3B, TOPBP1, TOPORS, TOR1A, TOR1B, TOR2A, TOR3A, TOR4A, TOX2, TOX3, TP53, TP53BP1, TP53I3, TP53INP1, TP53INP2, TP53RK, TP63, TP73, TPGS1, TPH1, TPH2,
TPI1, TPK1, TPMT, TPO, TPP1, TPP2, TPR, TPRKB, TPST1, TPST2, TPTE, TPTE2, TRA2A, TRA2B, TRABD2A, TRABD2B, TRAF2, TRAF3, TRAF4, TRAF5, TRAF6, TRAF7, TRAIP, TRAK1, TRAK2,
TRAM1, TRAP1, TRAPPC2, TRAPPC8, TRDMT1, TREH, TRERF1, TREX1, TREX2, TRH, TRIB1, TRIB2, TRIB3, TRIM11, TRIM13, TRIM16, TRIM17, TRIM2, TRIM21, TRIM22, TRIM23, TRIM24, TRIM25, TRIM27, TRIM28,
TRIM29, TRIM3, TRIM31, TRIM32, TRIM33, TRIM36, TRIM37, TRIM38, TRIM39, TRIM4, TRIM40, TRIM41, TRIM5, TRIM56, TRIM58, TRIM62, TRIM63, TRIM68, TRIM69, TRIM71, TRIM8, TRIM9, TRIML1, TRIML2, TRIO,
TRIOBP, TRIP11, TRIP12, TRIP13, TRIP4, TRIP6, TRIT1, TRMT1, TRMT10A, TRMT10C, TRMT11, TRMT112, TRMT13, TRMT1L, TRMT2A, TRMT2B, TRMT44, TRMT5, TRMT6, TRMT61A, TRMT61B, TRMT9B, TRMU, TRNAU1AP, TRNP1,
TRNT1, TRPC1, TRPC4AP, TRPM4, TRPM6, TRPM7, TRPS1, TRPT1, TRRAP, TRUB1, TRUB2, TSC22D1, TSC22D4, TSEN15, TSEN2, TSEN34, TSEN54, TSFM, TSG101, TSHB, TSHZ1, TSHZ2, TSHZ3, TSLIG1, TSN,
TSNAX, TSPAN17, TSPO, TSPYL2, TSR2, TSR3, TSSK1B, TSSK2, TSSK3, TSSK4, TSSK6, TST, TTBK1, TTBK2, TTC1, TTC3, TTC5, TTC9B, TTF1, TTF2, TTK, TTL, TTLL1, TTLL10, TTLL11,
TTLL12, TTLL2, TTLL3, TTLL4, TTLL5, TTLL6, TTLL7, TTLL9, TTN, TTPA, TTR, TUBA1A, TUBA1B, TUBA1C, TUBA4A, TUBB1, TUBB2A, TUBB2B, TUBB3, TUBB4A, TUBB4B, TUBB6, TUFM, TULP4, TUSC3,
TUT1, TUT4, TUT7, TWIST1, TWIST2, TWNK, TXK, TXLNG, TXN, TXN2, TXNDC11, TXNDC2, TXNDC5, TXNDC8, TXNIP, TXNL1, TXNL4A, TXNRD1, TYK2, TYMP, TYMS, TYR, TYRO3, TYRP1, TYW1,
TYW1B, TYW2, TYW3, TYW5, U2AF1L4, U2AF2, U2SURP, UAP1, UBA1, UBA2, UBA3, UBA5, UBA52, UBA6, UBA7, UBAC1, UBAP1, UBASH3B, UBB, UBC, UBD, UBE2A, UBE2B, UBE2C, UBE2D1,
UBE2D2, UBE2D3, UBE2D4, UBE2E1, UBE2E2, UBE2E3, UBE2F, UBE2G1, UBE2G2, UBE2H, UBE2I, UBE2J1, UBE2J2, UBE2K, UBE2L3, UBE2L6, UBE2M, UBE2N, UBE2NL, UBE2O, UBE2Q1, UBE2Q2, UBE2QL1, UBE2R2, UBE2S,
UBE2T, UBE2U, UBE2V2, UBE2W, UBE2Z, UBE3A, UBE3B, UBE3C, UBE3D, UBE4A, UBE4B, UBIAD1, UBL4A, UBL5, UBLCP1, UBOX5, UBP1, UBR1, UBR2, UBR3, UBR4, UBR5, UBR7, UBTF, UBXN1,
UBXN11, UBXN2A, UBXN2B, UBXN8, UCHL1, UCHL3, UCHL5, UCK1, UCK2, UCKL1, UCN, UCN2, UCP1, UCP2, UCP3, UEVLD, UFC1, UFD1, UFL1, UFM1, UGCG, UGDH, UGGT1, UGGT2, UGP2,
UGT1A1, UGT1A10, UGT1A3, UGT1A4, UGT1A5, UGT1A6, UGT1A7, UGT1A8, UGT1A9, UGT2A3, UGT2B10, UGT2B11, UGT2B15, UGT2B17, UGT2B28, UGT2B4, UGT2B7, UGT3A1, UGT3A2, UGT8, UHMK1, UHRF1, UHRF2, UIMC1, ULK1,
ULK2, ULK3, ULK4, UMPS, UNC13A, UNC45A, UNC45B, UNCX, UNG, UNKL, UPB1, UPF1, UPF2, UPF3A, UPF3B, UPP1, UPP2, UPRT, UQCR10, UQCR11, UQCRB, UQCRC1, UQCRC2, UQCRFS1, UQCRH,
UQCRQ, URAD, URI1, URM1, UROC1, UROD, UROS, USB1, USF1, USF2, USP1, USP10, USP11, USP12, USP13, USP14, USP15, USP16, USP17L1, USP17L10, USP17L11, USP17L12, USP17L13, USP17L17, USP17L18,
USP17L19, USP17L2, USP17L20, USP17L21, USP17L22, USP17L3, USP17L4, USP17L5, USP17L7, USP17L8, USP18, USP19, USP2, USP20, USP21, USP22, USP24, USP25, USP26, USP27X, USP28, USP29, USP3, USP30, USP31,
USP32, USP33, USP34, USP35, USP36, USP37, USP38, USP39, USP4, USP40, USP42, USP43, USP44, USP45, USP46, USP47, USP48, USP49, USP5, USP50, USP51, USP53, USP54, USP6, USP7,
USP8, USP9X, USP9Y, USPL1, UST, UTF1, UTP11, UTP14A, UTP14C, UTP15, UTP18, UTP20, UTP23, UTP25, UTP3, UTP4, UTP6, UTY, UVRAG, UVSSA, UXS1, UXT, VAC14, VAMP2, VAPA,
VAPB, VARS1, VARS2, VAV1, VAX1, VAX2, VBP1, VCAN, VCP, VCPIP1, VCPKMT, VDR, VEGFB, VEZF1, VGF, VGLL1, VGLL2, VGLL3, VGLL4, VHL, VIPAS39, VIRMA, VKORC1, VKORC1L1, VMP1,
VNN1, VNN2, VOPP1, VPS25, VPS28, VPS36, VPS37A, VPS4A, VPS4B, VPS51, VPS72, VPS9D1, VRK1, VRK2, VRK3, VRTN, VSX1, VSX2, WAC, WARS1, WARS2, WASL, WBP11, WBP4, WDFY3,
WDHD1, WDR12, WDR3, WDR33, WDR36, WDR4, WDR45, WDR45B, WDR46, WDR48, WDR5, WDR55, WDR74, WDR77, WDR82, WDR83, WDR93, WDSUB1, WDTC1, WEE1, WEE2, WFS1, WHR1, WIPI1, WIPI2,
WNK1, WNK2, WNK3, WNK4, WNT1, WNT11, WNT4, WNT5A, WNT7B, WRN, WRNIP1, WSB1, WSB2, WT1, WTAP, WTIP, WWC1, WWP1, WWP2, WWTR1, XAB2, XBP1, XDH, XIAP, XPA,
XPC, XPNPEP1, XRCC1, XRCC2, XRCC3, XRCC4, XRCC5, XRCC6, XRN1, XRN2, XYLB, XYLT1, XYLT2, YAF2, YAP1, YARS1, YARS2, YBEY, YBX1, YBX2, YBX3, YEATS2, YEATS4, YES1, YIF1A,
YLPM1, YOD1, YTHDC2, YWHAB, YY1, YY1AP1, YY2, ZAP70, ZBED6, ZBTB1, ZBTB10, ZBTB11, ZBTB12, ZBTB14, ZBTB16, ZBTB17, ZBTB18, ZBTB2, ZBTB20, ZBTB21, ZBTB22, ZBTB24, ZBTB25, ZBTB26, ZBTB3,
ZBTB32, ZBTB33, ZBTB34, ZBTB35, ZBTB37, ZBTB38, ZBTB39, ZBTB4, ZBTB40, ZBTB41, ZBTB42, ZBTB43, ZBTB44, ZBTB45, ZBTB46, ZBTB47, ZBTB48, ZBTB49, ZBTB5, ZBTB6, ZBTB7A, ZBTB7B, ZBTB8A, ZBTB8B, ZBTB9,
ZC3H12A, ZC3H12B, ZC3H12C, ZC3H12D, ZC3H3, ZC3H8, ZC3HC1, ZCCHC12, ZCCHC8, ZCRB1, ZDHHC1, ZDHHC12, ZDHHC14, ZDHHC15, ZDHHC16, ZDHHC17, ZDHHC18, ZDHHC2, ZDHHC20, ZDHHC21, ZDHHC22, ZDHHC23, ZDHHC3, ZDHHC5, ZDHHC6,
ZDHHC7, ZDHHC8, ZDHHC9, ZEB1, ZEB2, ZER1, ZFAT, ZFC3H1, ZFHX2, ZFHX3, ZFHX4, ZFP1, ZFP14, ZFP2, ZFP28, ZFP3, ZFP30, ZFP36, ZFP36L1, ZFP36L2, ZFP37, ZFP41, ZFP42, ZFP57, ZFP62,
ZFP64, ZFP69, ZFP69B, ZFP82, ZFP90, ZFP91, ZFP92, ZFPM1, ZFPM2, ZFX, ZFY, ZFYVE26, ZGLP1, ZGPAT, ZHX1, ZHX2, ZHX3, ZIC1, ZIC2, ZIC3, ZIK1, ZIM2, ZIM3, ZKSCAN1, ZKSCAN2,
ZKSCAN3, ZKSCAN4, ZKSCAN5, ZKSCAN7, ZKSCAN8, ZMAT5, ZMIZ1, ZMIZ2, ZMPSTE24, ZMYM2, ZMYND11, ZMYND15, ZNF10, ZNF100, ZNF101, ZNF107, ZNF112, ZNF114, ZNF117, ZNF12, ZNF121, ZNF124, ZNF132, ZNF133, ZNF134,
ZNF135, ZNF136, ZNF138, ZNF14, ZNF140, ZNF141, ZNF142, ZNF143, ZNF148, ZNF154, ZNF155, ZNF157, ZNF16, ZNF160, ZNF165, ZNF169, ZNF17, ZNF174, ZNF175, ZNF18, ZNF180, ZNF181, ZNF182, ZNF184, ZNF189,
ZNF19, ZNF195, ZNF197, ZNF2, ZNF20, ZNF200, ZNF202, ZNF205, ZNF208, ZNF211, ZNF212, ZNF213, ZNF214, ZNF215, ZNF217, ZNF219, ZNF22, ZNF221, ZNF222, ZNF223, ZNF224, ZNF225, ZNF226, ZNF227, ZNF229,
ZNF23, ZNF230, ZNF232, ZNF233, ZNF234, ZNF235, ZNF236, ZNF239, ZNF24, ZNF248, ZNF25, ZNF250, ZNF251, ZNF253, ZNF254, ZNF256, ZNF257, ZNF26, ZNF260, ZNF263, ZNF264, ZNF266, ZNF267, ZNF268, ZNF273,
ZNF274, ZNF275, ZNF276, ZNF277, ZNF28, ZNF280A, ZNF280B, ZNF280C, ZNF280D, ZNF281, ZNF282, ZNF283, ZNF284, ZNF285, ZNF286A, ZNF286B, ZNF287, ZNF292, ZNF296, ZNF3, ZNF30, ZNF300, ZNF302, ZNF304, ZNF311,
ZNF316, ZNF317, ZNF318, ZNF319, ZNF32, ZNF320, ZNF322, ZNF324, ZNF324B, ZNF326, ZNF329, ZNF331, ZNF333, ZNF334, ZNF335, ZNF337, ZNF33A, ZNF33B, ZNF34, ZNF341, ZNF343, ZNF345, ZNF347, ZNF35, ZNF350,
ZNF354A, ZNF354B, ZNF354C, ZNF358, ZNF362, ZNF366, ZNF367, ZNF37A, ZNF382, ZNF383, ZNF384, ZNF385A, ZNF391, ZNF394, ZNF395, ZNF396, ZNF397, ZNF398, ZNF404, ZNF407, ZNF408, ZNF41, ZNF410, ZNF414, ZNF415,
ZNF416, ZNF417, ZNF418, ZNF419, ZNF420, ZNF423, ZNF425, ZNF426, ZNF429, ZNF43, ZNF430, ZNF431, ZNF432, ZNF433, ZNF436, ZNF438, ZNF439, ZNF44, ZNF440, ZNF441, ZNF442, ZNF443, ZNF444, ZNF445, ZNF446,
ZNF449, ZNF45, ZNF451, ZNF454, ZNF460, ZNF461, ZNF462, ZNF467, ZNF468, ZNF469, ZNF470, ZNF471, ZNF473, ZNF479, ZNF48, ZNF480, ZNF483, ZNF484, ZNF485, ZNF486, ZNF488, ZNF490, ZNF491, ZNF492, ZNF493,
ZNF496, ZNF497, ZNF500, ZNF501, ZNF502, ZNF503, ZNF506, ZNF507, ZNF510, ZNF511, ZNF512, ZNF512B, ZNF513, ZNF514, ZNF516, ZNF517, ZNF518A, ZNF518B, ZNF519, ZNF521, ZNF524, ZNF526, ZNF527, ZNF528, ZNF529,
ZNF530, ZNF532, ZNF534, ZNF536, ZNF540, ZNF541, ZNF543, ZNF544, ZNF546, ZNF547, ZNF548, ZNF549, ZNF550, ZNF551, ZNF552, ZNF554, ZNF555, ZNF556, ZNF557, ZNF558, ZNF559, ZNF560, ZNF561, ZNF562, ZNF563,
ZNF564, ZNF565, ZNF566, ZNF567, ZNF568, ZNF569, ZNF57, ZNF570, ZNF571, ZNF572, ZNF573, ZNF574, ZNF575, ZNF576, ZNF577, ZNF578, ZNF579, ZNF580, ZNF581, ZNF582, ZNF583, ZNF584, ZNF585A, ZNF585B, ZNF586,
ZNF587, ZNF592, ZNF593, ZNF594, ZNF596, ZNF597, ZNF599, ZNF600, ZNF605, ZNF606, ZNF607, ZNF610, ZNF611, ZNF613, ZNF614, ZNF615, ZNF616, ZNF618, ZNF619, ZNF620, ZNF621, ZNF623, ZNF624, ZNF625, ZNF626,
ZNF627, ZNF628, ZNF629, ZNF630, ZNF638, ZNF639, ZNF641, ZNF644, ZNF646, ZNF648, ZNF649, ZNF652, ZNF653, ZNF654, ZNF655, ZNF658, ZNF660, ZNF662, ZNF664, ZNF665, ZNF667, ZNF668, ZNF669, ZNF670, ZNF671,
ZNF672, ZNF674, ZNF675, ZNF676, ZNF677, ZNF679, ZNF680, ZNF681, ZNF682, ZNF683, ZNF684, ZNF687, ZNF688, ZNF689, ZNF69, ZNF692, ZNF696, ZNF697, ZNF699, ZNF7, ZNF70, ZNF700, ZNF701, ZNF703, ZNF705A,
ZNF705D, ZNF705G, ZNF707, ZNF708, ZNF709, ZNF71, ZNF710, ZNF711, ZNF713, ZNF714, ZNF716, ZNF718, ZNF721, ZNF726, ZNF727, ZNF729, ZNF730, ZNF732, ZNF735, ZNF736, ZNF737, ZNF74, ZNF740, ZNF746, ZNF749,
ZNF750, ZNF75A, ZNF75D, ZNF76, ZNF761, ZNF763, ZNF764, ZNF765, ZNF766, ZNF768, ZNF77, ZNF770, ZNF771, ZNF772, ZNF773, ZNF774, ZNF775, ZNF776, ZNF777, ZNF778, ZNF780A, ZNF780B, ZNF781, ZNF782, ZNF784,
ZNF785, ZNF786, ZNF787, ZNF789, ZNF79, ZNF790, ZNF791, ZNF792, ZNF793, ZNF799, ZNF8, ZNF80, ZNF800, ZNF805, ZNF808, ZNF81, ZNF812P, ZNF813, ZNF816, ZNF821, ZNF823, ZNF827, ZNF829, ZNF83, ZNF830,
ZNF835, ZNF836, ZNF837, ZNF84, ZNF841, ZNF844, ZNF845, ZNF846, ZNF85, ZNF850, ZNF860, ZNF862, ZNF865, ZNF875, ZNF878, ZNF879, ZNF883, ZNF891, ZNF90, ZNF91, ZNF92, ZNF93, ZNF98, ZNF99, ZNRF1,
ZNRF2, ZNRF3, ZPR1, ZRANB1, ZRANB2, ZRANB3, ZRSR2, ZSCAN1, ZSCAN10, ZSCAN16, ZSCAN18, ZSCAN2, ZSCAN20, ZSCAN21, ZSCAN22, ZSCAN23, ZSCAN25, ZSCAN26, ZSCAN29, ZSCAN30, ZSCAN31, ZSCAN32, ZSCAN4, ZSCAN5A, ZSCAN5B,
ZSCAN9, ZSWIM2, ZSWIM7, ZSWIM9, ZXDA, ZXDB, ZXDC, ZZZ3

Link: http://amigo.geneontology.org/amigo/term/GO:0044237
